Gene set: hematological parameters
Species: Homo sapiens
Database: Harmonizome dataset GAD Gene-Disease Associations
Description: disease cluster belonging to disease group hematological (Genetic Association Database)
Set type: disease
Association: gene-disease associations curated from genetic association studies
Measurement: genetic association by data aggregation from genome-wide association and other genetic association studies

Genes (13):
AK3 BAK1 BYSL CCND3 FBXO7 GSDMA HBS1L HFE MYB ORMDL3 PTPN11 TFR2 TMPRSS6
